formate-tetrahydrofolate ligase activity
Mus musculus, Gene Ontology annotations

Catalysis of the reaction: ATP + formate + tetrahydrofolate = ADP + phosphate + 10-formyltetrahydrofolate.

Identifier: GO:0004329
Synonyms: 10-formyl-THF synthetase activity
Parent terms: is a ligase activity, forming carbon-nitrogen bonds
Aspect: molecular function
Evidence codes: IBA biological aspect of ancestor; IDA direct assay; IEA electronic annotation; IMP mutant phenotype; ISO sequence orthology

Genes annotated directly (2):
- Mthfd1 (methylenetetrahydrofolate dehydrogenase (NADP+ dependent), methenyltetrahydrofolate cyclohydrolase, formyltetrahydrofolate synthase): enables, IMP PMID:15611115; IMP (part of tetrahydrofolate interconversion) PMID:15611115; IMP (part of tetrahydrofolate interconversion; occurs in cytosol) PMID:15611115; IDA (occurs in liver) PMID:23704330; 3 more
- Mthfd1l (methylenetetrahydrofolate dehydrogenase (NADP+ dependent) 1-like): enables, IMP (part of formate biosynthetic process; part of tetrahydrofolate interconversion) PMID:23267094; IMP (part of tetrahydrofolate interconversion) PMID:23267094; IMP (occurs in mitochondrial matrix) PMID:29483189; IEA; 3 more
